Poor wound healing
Homo sapiens, Enrichr library DisGeNET

Set type: genes associated with a disease
Resource: https://www.disgenet.org

Genes (9):
- AIP (AHR interacting HSP90 co-chaperone)
- C1R (complement C1r)
- COL1A1 (collagen type I alpha 1 chain)
- COL1A2 (collagen type I alpha 2 chain)
- COL5A1 (collagen type V alpha 1 chain)
- COL5A2 (collagen type V alpha 2 chain)
- PLG (plasminogen)
- RAC2 (Rac family small GTPase 2)
- USP8 (ubiquitin specific peptidase 8)
